# Split Hand Foot Deformity

Organism: Homo sapiens
Source: Enrichr library GeDiPNet 2023
Set type: genes associated with a disease
Resource: http://gedipnet.bicnirrh.res.in/

Genes (9):
TP63, WNT10B, FGFR2, MAP3K20, MAP3K20-AS1, GLI3, PLAA, DLX5, PORCN
